Organism: Homo sapiens
Source: Gene Ontology annotations
Aspect: biological process
Evidence codes: IEA electronic annotation; IMP mutant phenotype; ISS sequence or structural similarity

Genes annotated directly (3):
- NKX3-1 (NK3 homeobox 1): involved in, ISS
- ASCL3 (achaete-scute family bHLH transcription factor 3): involved in, IEA
- FGF10 (fibroblast growth factor 10): involved in, IMP PMID:17213838

Further genes annotated to more specific terms (4):
- FGFR2 (fibroblast growth factor receptor 2)
- TGFB3 (transforming growth factor beta 3)
- TGFB1 (transforming growth factor beta 1)
- TGFB2 (transforming growth factor beta 2)

GO term: salivary gland development
The process whose specific outcome is the progression of the salivary gland over time, from its formation to the mature structure. Salivary glands include any of the saliva-secreting exocrine glands of the oral cavity.
Identifier: GO:0007431
Parent terms: is a gland development; part of exocrine system development
Child terms with annotated genes: salivary gland morphogenesis (5)
